Organism: Homo sapiens
Source: GenCC gene-disease validity submissions

Genes (1):
- MAP1B (microtubule associated protein 1B): strong (autosomal dominant, Illumina) PMID:8577753 PMID:29738522; strong (autosomal dominant, Labcorp Genetics (formerly Invitae)) PMID:29738522 PMID:30150678

Disease: periventricular nodular heterotopia 9
Identifier: MONDO:0030061
